Organism: Homo sapiens
Source: miEAA, miRTarBase mature

microRNAs (10):
- hsa-miR-30a-5p
- hsa-miR-30b-5p
- hsa-miR-30c-5p
- hsa-miR-30d-5p
- hsa-miR-30e-5p
- hsa-miR-4659a-3p
- hsa-miR-4659b-3p
- hsa-miR-4756-3p
- hsa-miR-6875-3p
- hsa-miR-802

microRNA set: FAM81B
